Organism: Rattus norvegicus
Source: miEAA, GO Annotations indirect mature

microRNAs (2):
rno-miR-144-3p, rno-miR-344b-1-3p

microRNA set: cellular response to diacyl bacterial lipopeptide (GO:0071726)
